# abnormality of the supraorbital ridges

Organism: Homo sapiens
Source: Harmonizome dataset HPO Gene-Disease Associations
Set type: phenotype
Association: gene-phenotype associations by mapping disease genes to disease phenotypes
Measurement: association by data aggregation

An anomaly of the supraorbital portion of the frontal bones. (Human Phenotype Ontology, HP_0100538)

Genes (66):
- ABCC9 (ATP binding cassette subfamily C member 9)
- AGPAT2 (1-acylglycerol-3-phosphate O-acyltransferase 2)
- ANTXR1 (ANTXR cell adhesion molecule 1)
- ARX (aristaless related homeobox)
- ASXL1 (ASXL transcriptional regulator 1)
- BRAF (B-Raf proto-oncogene, serine/threonine kinase)
- BSCL2 (BSCL2 lipid droplet biogenesis associated, seipin)
- CAV1 (caveolin 1)
- CITED2 (Cbp/p300 interacting transactivator with ED-rich tail 2)
- EDA (ectodysplasin A)
- ESCO2 (establishment of sister chromatid cohesion N-acetyltransferase 2)
- FBXO31 (F-box protein 31)
- FGFR1 (fibroblast growth factor receptor 1)
- FGFR2 (fibroblast growth factor receptor 2)
- FGFR3 (fibroblast growth factor receptor 3)
- FLNA (filamin A)
- FOS (Fos proto-oncogene, AP-1 transcription factor subunit)
- FREM1 (FRAS1 related extracellular matrix 1)
- GATA4 (GATA binding protein 4)
- GATA5 (GATA binding protein 5)
- GATA6 (GATA binding protein 6)
- GDF1 (growth differentiation factor 1)
- GHR (growth hormone receptor)
- GJA5 (gap junction protein alpha 5)
- GRIA3 (glutamate ionotropic receptor AMPA type subunit 3)
- HBA1 (hemoglobin subunit alpha 1)
- HBA2 (hemoglobin subunit alpha 2)
- HDAC8 (histone deacetylase 8)
- JAG1 (jagged canonical Notch ligand 1)
- KCNJ8 (potassium inwardly rectifying channel subfamily J member 8)
- KIF11 (kinesin family member 11)
- KRAS (KRas proto-oncogene, GTPase)
- LIG4 (DNA ligase 4)
- MAP2K1 (mitogen-activated protein kinase kinase 1)
- MAP2K2 (mitogen-activated protein kinase kinase 2)
- MASP1 (MBL associated serine protease 1)
- MSX2 (msh homeobox 2)
- NKX2-5 (NK2 homeobox 5)
- NSUN2 (NOP2/Sun RNA methyltransferase 2)
- OPHN1 (oligophrenin 1)
- PEX1 (peroxisomal biogenesis factor 1)
- PEX10 (peroxisomal biogenesis factor 10)
- PEX11B (peroxisomal biogenesis factor 11 beta)
- PEX12 (peroxisomal biogenesis factor 12)
- PEX13 (peroxisomal biogenesis factor 13)
- PEX14 (peroxisomal biogenesis factor 14)
- PEX16 (peroxisomal biogenesis factor 16)
- PEX19 (peroxisomal biogenesis factor 19)
- PEX2 (peroxisomal biogenesis factor 2)
- PEX26 (peroxisomal biogenesis factor 26)
- PEX3 (peroxisomal biogenesis factor 3)
- PEX5 (peroxisomal biogenesis factor 5)
- PEX6 (peroxisomal biogenesis factor 6)
- PHF6 (PHD finger protein 6)
- PIK3R1 (phosphoinositide-3-kinase regulatory subunit 1)
- PITX2 (paired like homeodomain 2)
- PTH1R (parathyroid hormone 1 receptor)
- RAB23 (RAB23, member RAS oncogene family)
- RBM10 (RNA binding motif protein 10)
- SEC23A (SEC23 homolog A, COPII component)
- SKIC3 (SKI3 subunit of superkiller complex)
- SP7 (Sp7 transcription factor)
- TCF12 (transcription factor 12)
- TWIST1 (twist family bHLH transcription factor 1)
- UBE2A (ubiquitin conjugating enzyme E2 A)
- ZFPM2 (zinc finger protein, FOG family member 2)

Link: http://compbio.charite.de/hpoweb/showterm?id=HP:0100538
